GO term: phospholipid homeostasis
Species: Saccharomyces cerevisiae S288C
Database: Gene Ontology annotations
Description: Any process involved in the maintenance of an internal steady state of phospholipid within an organism or cell.
Identifier: GO:0055091
Parent terms: is a lipid homeostasis
Aspect: biological process
Evidence codes: IBA biological aspect of ancestor; IDA direct assay; IEA electronic annotation; IGI genetic interaction; IMP mutant phenotype; NAS non-traceable author statement

Genes annotated directly (14):
- TCB2 (tricalbin): acts upstream of or within, IGI with TCB3, TCB1 PMID:35440494 | involved in, IEA
- MDM12 (ERMES complex subunit MDM12): involved in, NAS PMID:21945531
- CSF1 (Csf1p): acts upstream of or within, IMP (part of cold acclimation; occurs in membrane) PMID:35188676 | involved in, IBA
- MMM1 (ERMES complex subunit MMM1): involved in, NAS PMID:21945531
- CQD1 (Cqd1p): acts upstream of or within, IMP PMID:37073556
- TCB3 (Tcb3p): acts upstream of or within, IGI with TCB2, TCB1 PMID:35440494
- LRO1 (phospholipid:diacylglycerol acyltransferase): involved in, IDA PMID:31422915
- FUN14 (Fun14p): involved in, IGI with MDM10 PMID:27226123
- GEM1 (ERMES complex Ca(2+)-binding regulatory GTPase GEM1): involved in, IGI with GEP4 PMID:21825164; IGI with CRD1 PMID:21825164; IGI with FMP30 PMID:21825164; NAS PMID:21945531
- MDM34 (ERMES complex subunit MDM34): involved in, NAS PMID:21945531
- MDM10 (Mdm10p): involved in, NAS PMID:21945531
- SCS3 (fatty acyl-CoA diphosphatase): acts upstream of or within, IMP (part of lipid droplet formation; occurs in endoplasmic reticulum) PMID:33033181
- SEI1 (seipin): acts upstream of or within, IMP PMID:39622802
- TCB1 (tricalbin): acts upstream of or within, IGI with TCB3, TCB2 PMID:35440494 | involved in, IEA

Complexes and other annotated entities (1):
- ERMES complex: involved in, NAS PMID:21945531
